GO term: regulation of cytosolic calcium ion concentration
Species: Gallus gallus
Database: Gene Ontology annotations
Description: Any process involved in the maintenance of an internal steady state of calcium ions within the cytosol of a cell or between the cytosol and its surroundings.
Identifier: GO:0051480
Synonyms: calcium ion homeostasis in cytosol; cytosolic calcium ion concentration regulation; regulation of calcium ion concentration in cytosol
Parent terms: is a intracellular calcium ion homeostasis
Child terms with annotated genes: regulation of presynaptic cytosolic calcium ion concentration (7); regulation of postsynaptic cytosolic calcium ion concentration (2)
Aspect: biological process
Evidence codes: IBA biological aspect of ancestor; IEA electronic annotation; ISS sequence or structural similarity

Genes annotated directly (3):
- ATP2B1 (ATPase plasma membrane Ca2+ transporting 1): involved in, ISS; IBA
- CAV1 (caveolin 1): involved in, IBA; IEA
- SLC35G1 (solute carrier family 35 member G1): involved in, IBA; IEA

Genes annotated directly: involved in, IBA (12):
CAV3 CAV2 TRPC5 ASPH ATP2B4 CALCA TRPC7 ATP2B2 TRPC4 TRPC3 A0A8V0YBI2 TRPC6

Genes annotated directly: involved in, IEA (8):
HCRTR2, ITPR1, ANXA2, YWHAE, PLN, CDH23, A0A8V0ZBY8, A0A8V0X7R9

Further genes annotated to more specific terms (8):
CACNA1D CACNB2 CACNB4 CALB2 KCNH1 OSBPL2 SV2B SYNPO
